Organism: Danio rerio
Source: Gene Ontology annotations
Aspect: biological process
Evidence codes: IMP mutant phenotype

Genes annotated directly (2):
- lmln (leishmanolysin like peptidase): acts upstream of or within, IMP PMID:23422038
- prox1a (prospero homeobox 1a): acts upstream of or within, IMP PMID:19948062

Further genes annotated to more specific terms (7):
anos1a anos1b lbx2 lef1 phf8 smad5 tnfrsf19

GO term: neuromast deposition
The process in which a migrating neuromast primordium deposits clusters of undifferentiated cells (proneuromasts) along its migratory path in a developing lateral line.
Identifier: GO:0048885
Parent terms: is a negative regulation of cell migration; part of neuromast development
Child terms with annotated genes: posterior lateral line neuromast deposition (7)
